HP_SOFT_SKIN
Homo sapiens, MSigDB 2026.2.Hs, Human Phenotype Ontology

Soft skin. Subjective impression of increased softness upon palpation of the skin. [https://orcid.org/0000-0002-0736-9199]

Exact source: HP:0000977

Members (52):
ABL1, ADAMTS2, ADAMTSL2, AEBP1, AHDC1, ATP6V1B2, ATP7A, B3GALT6, C1R, COL12A1, COL1A1, COL1A2, COL5A1, COL5A2, EDA, EFEMP2, ELN, EMILIN1, FKBP14, GTPBP2, IARS1, INPPL1, KCNH1, KCNN3, KDM6B,
KIF22, MAN2B1, MAP3K7, MED16, MGP, MICU1, MLXIPL, MTAP, PAX2, PIGQ, PLOD1, PPP2R5C, PRDM5, PRMT7, RIN2, RNU5B-1, SLC2A10, SMAD2, SMAD3, SON, SPARC, TGFB2, TGFBR1, TGFBR2, TNXB,
XYLT1, ZNF469
